# Interphase microtubule organizing center

Organism: Homo sapiens
Source: Enrichr library Jensen COMPARTMENTS
Set type: proteins located in a subcellular compartment
Resource: http://compartments.jensenlab.org/

Genes (9):
- CETN2 (centrin 2)
- CLIP1 (CAP-Gly domain containing linker protein 1)
- HSPA4 (heat shock protein family A (Hsp70) member 4)
- KIF15 (kinesin family member 15)
- MTO1 (mitochondrial tRNA translation optimization 1)
- RSU1 (Ras suppressor protein 1)
- TAX1BP3 (Tax1 binding protein 3)
- TUBGCP4 (tubulin gamma complex component 4)
- TUBGCP5 (tubulin gamma complex component 5)
